Organism: Saccharomyces cerevisiae S288C
Source: Gene Ontology annotations
Aspect: biological process
Evidence codes: IEA electronic annotation; IGI genetic interaction; IMP mutant phenotype

Genes annotated directly (3):
- BDF1 (chromatin-binding protein BDF1): involved in, IGI with BDF2 PMID:16239142; IMP PMID:16239142; IEA
- BDF2 (Bdf2p): involved in, IGI with BDF1 PMID:16239142; IMP PMID:16239142; IEA
- DOT1 (histone methyltransferase DOT1): involved in, IMP PMID:26587833

Further genes annotated to more specific terms (11):
PHO23, WTM2, DEP1, WTM1, SIN3, FKH2, SAP30, SDS3, CTI6, RPD3, RXT2

GO term: negative regulation of heterochromatin formation
Any process that stops, prevents, or reduces the frequency, rate or extent of heterochromatin formation.
Identifier: GO:0031452
Synonyms: chromatin decompaction; chromatin decondensation; down regulation of heterochromatin formation; down-regulation of heterochromatin formation; downregulation of heterochromatin formation; negative regulation of heterochromatin assembly
Parent terms: is a positive regulation of gene expression; is a regulation of heterochromatin formation; is a negative regulation of heterochromatin organization
Regulates: negatively regulates heterochromatin formation
Child terms with annotated genes: negative regulation of silent mating-type cassette heterochromatin formation (11); negative regulation of rDNA heterochromatin formation (8)
